Phenotype: Flexion contracture of digit
Species: Homo sapiens
Database: Human Phenotype Ontology gene annotations
Description: A bent (flexed) finger or toe joint that cannot be straightened actively or passively. It is thus a chronic loss of joint motion due to structural changes in muscle, tendons, ligaments, or skin that prevents normal movement of joints.
Identifier: HP:0030044
Parent terms: is a Flexion contracture
Child terms with annotated genes: Flexion contracture of toe (34); Camptodactyly (347)
Further genes annotated only to more specific terms: 352

Genes with this phenotype in their diseases (2):
- PERP (p53 apoptosis effector related to PMP22): Olmsted syndrome 2 (OMIM:619208, 1/1)
- SMARCAD1 (SNF2 related chromatin remodeling ATPase with DExD box 1): BASAN syndrome (OMIM:129200, 8/8)
